ABC-type polyamine transporter activity
Homo sapiens, Gene Ontology annotations

Catalysis of the reaction: ATP + H2O + polyamine(out) = ADP + phosphate + polyamine(in).

Identifier: GO:0015417
Parent terms: is a polyamine transmembrane transporter activity; is a ABC-type transporter activity
Child terms with annotated genes: ABC-type putrescine transporter activity (2)
Aspect: molecular function
Evidence codes: EXP inferred from experiment; IEA electronic annotation

Genes annotated directly (3):
- ATP13A2 (ATPase cation transporting 13A2): enables, EXP PMID:31996848; IEA
- ATP13A3 (ATPase 13A3): enables, IEA
- ATP13A4 (ATPase 13A4): enables, IEA
